microRNA set: KIAA0319
Species: Homo sapiens
Database: miEAA, miRTarBase mature

microRNAs (11):
- hsa-miR-3152-5p
- hsa-miR-6749-3p
- hsa-miR-4268
- hsa-miR-6756-3p
- hsa-miR-99b-3p
- hsa-miR-6796-3p
- hsa-miR-7159-3p
- hsa-miR-4482-3p
- hsa-miR-99a-3p
- hsa-miR-6836-3p
- hsa-miR-3127-3p
